GO term: multidimensional cell growth
Species: Rattus norvegicus
Database: Gene Ontology annotations
Description: The process in which a cell irreversibly increases in size in two or three [spatial] dimensions or along two or three axes.
Identifier: GO:0009825
Synonyms: cell growth in three dimensions
Parent terms: is a cell growth
Aspect: biological process
Evidence codes: IEP expression pattern

Genes annotated directly (1):
- Nanog (Nanog homeobox): involved in, IEP PMID:23273767
